Organism: Homo sapiens
Source: Enrichr library Enrichr Users Contributed Lists 2020
Set type: gene lists contributed by users
Resource: https://maayanlab.cloud/Enrichr

Genes (67):
ACER2, ACKR2, ADAP1, ADGRL2, AKAP12, ALOX5AP, AMDHD2, ANKRD33B, APOD, ARHGDIB, ASAP2, C7, CCNO, CCR10, CHRM2, CKS1B, CLDN4, CMTM7, CPNE8, CTSD, EDNRB, EIF3I, EXD2, FAM78A, FAU,
FGD5, FMO1, KCNN4, LAPTM5, LGR5, LIMD2, LTB, LYVE1, MAPKAPK2, MMP14, MSLN, MSRB1, NPR3, PALLD, PCNX2, PFKL, PGC, PSEN2, PSMD13, PTPN18, RAB20, RHOJ, RPL3, RPL34, RPLP0,
RPLP0P6, RPS14, RPS9, RTCB, SCN3A, SLC35B2, SLC43A3, SLPI, SYNPO2, TBX3, TCIM, TMEM100, TMEM219, TMEM86A, TRAPPC2L, TREM2, USP5

Gene set: Lung analysis
